Organism: Caenorhabditis elegans
Source: Alliance of Genome Resources curated wild-type expression

Genes expressed here (6):
- egl-18 (Putative transcription factor egl-18): (Nematoda Life Stage, in situ reporter) PMID:11532911
- elt-6 (Transcription factor elt-6): (Nematoda Life Stage, in situ reporter) PMID:11532911
- hlh-2 (Helix-loop-helix protein hlh-2): (Nematoda Life Stage, immunohistochemistry) PMID:9187144
- pes-1 (Forkhead box protein pes-1): (Nematoda Life Stage, in situ reporter) PMID:8162851
- pha-4 (Defective pharyngeal development protein 4): (Nematoda Life Stage, in situ reporter) PMID:18587405
- ref-1 (Regulator of fusion ref-1): (Nematoda Life Stage, in situ reporter) PMID:16376329

Structure: ABaraaaaa
embryonic cell
Identifier: WBbt:0006135
Parent terms: is a embryonic cell
